Gene list: LINC02607
Species: Homo sapiens
Database: Enrichr library lncHUB lncRNA Co-Expression
Set type: genes whose expression correlates most with the named gene across public RNA-seq samples
Resource: https://amp.pharm.mssm.edu/lnchub/

Genes (100):
- FRMPD4 (FERM and PDZ domain containing 4)
- PRRT2 (proline rich transmembrane protein 2)
- ERC2 (ELKS/RAB6-interacting/CAST family member 2)
- CHD5 (chromodomain helicase DNA binding protein 5)
- TTC9B (tetratricopeptide repeat domain 9B)
- MAGEE1 (MAGE family member E1)
- SV2B (synaptic vesicle glycoprotein 2B)
- PPP3R1 (protein phosphatase 3 regulatory subunit B, alpha)
- CCK (cholecystokinin)
- DDN (dendrin)
- SCN8A (sodium voltage-gated channel alpha subunit 8)
- DNAJC6 (DnaJ heat shock protein family (Hsp40) member C6)
- SYNJ1 (synaptojanin 1)
- CACNG8 (calcium voltage-gated channel auxiliary subunit gamma 8)
- SYT16 (synaptotagmin 16)
- TAFA1 (TAFA chemokine like family member 1)
- SCN2B (sodium voltage-gated channel beta subunit 2)
- C11orf87 (chromosome 11 open reading frame 87)
- CA11 (carbonic anhydrase 11 (inactive))
- SYN2 (synapsin II)
- PHYHIP (phytanoyl-CoA 2-hydroxylase interacting protein)
- SULT4A1 (sulfotransferase family 4A member 1)
- CREG2 (cellular repressor of E1A stimulated genes 2)
- HTR5A (5-hydroxytryptamine receptor 5A)
- GABRA5 (gamma-aminobutyric acid type A receptor subunit alpha5)
- SLC12A5 (solute carrier family 12 member 5)
- AK5 (adenylate kinase 5)
- SH3GL2 (SH3 domain containing GRB2 like 2, endophilin A1)
- OR14I1 (olfactory receptor family 14 subfamily I member 1)
- DLG4 (discs large MAGUK scaffold protein 4)
- HPCAL4 (hippocalcin like 4)
- ATL1 (atlastin GTPase 1)
- PNMA8C (PNMA family member 8C)
- HTR2A (5-hydroxytryptamine receptor 2A)
- OXTR (oxytocin receptor)
- PACSIN1 (protein kinase C and casein kinase substrate in neurons 1)
- SLC4A10 (solute carrier family 4 member 10)
- CYP46A1 (cytochrome P450 family 46 subfamily A member 1)
- PPP3CB (protein phosphatase 3 catalytic subunit beta)
- SVOP (SV2 related protein)
- NAPB (NSF attachment protein beta)
- SNAP91 (synaptosome associated protein 91)
- CPNE6 (copine 6)
- RAPGEF4 (Rap guanine nucleotide exchange factor 4)
- GABRA4 (gamma-aminobutyric acid type A receptor subunit alpha4)
- TBR1 (T-box brain transcription factor 1)
- SMIM17 (small integral membrane protein 17)
- ADAM11 (ADAM metallopeptidase domain 11)
- CHN1 (chimerin 1)
- SNAP25 (synaptosome associated protein 25)
- SNCB (synuclein beta)
- PRKAR1B (protein kinase cAMP-dependent type I regulatory subunit beta)
- GNG3 (G protein subunit gamma 3)
- KCNV1 (potassium voltage-gated channel modifier subfamily V member 1)
- NEUROD6 (neuronal differentiation 6)
- RGS7BP (regulator of G protein signaling 7 binding protein)
- GRIN1 (glutamate ionotropic receptor NMDA type subunit 1)
- ENC1 (ectodermal-neural cortex 1)
- AMPH (amphiphysin)
- VSNL1 (visinin like 1)
- SMIM43 (small integral membrane protein 43)
- SCN2A (sodium voltage-gated channel alpha subunit 2)
- MYT1L (myelin transcription factor 1 like)
- GRIN2B (glutamate ionotropic receptor NMDA type subunit 2B)
- NPTXR (neuronal pentraxin receptor)
- KCNS2 (potassium voltage-gated channel modifier subfamily S member 2)
- SYN1 (synapsin I)
- CACNG3 (calcium voltage-gated channel auxiliary subunit gamma 3)
- NRGN (neurogranin)
- CAMKV (CaM kinase like vesicle associated)
- MAP1A (microtubule associated protein 1A)
- MCHR2 (melanin concentrating hormone receptor 2)
- SLC17A7 (solute carrier family 17 member 7)
- PHF24 (PHD finger protein 24)
- FBXW7 (F-box and WD repeat domain containing 7)
- BSN (bassoon presynaptic cytomatrix protein)
- DNM1 (dynamin 1)
- SYT1 (synaptotagmin 1)
- RTN1 (reticulon 1)
- SLC6A7 (solute carrier family 6 member 7)
- CELF5 (CUGBP Elav-like family member 5)
- CNKSR2 (connector enhancer of kinase suppressor of Ras 2)
- RAB3A (RAB3A, member RAS oncogene family)
- SEPTIN5 (septin 5)
- NCS1 (neuronal calcium sensor 1)
- DLG2 (discs large MAGUK scaffold protein 2)
- CAMK2A (calcium/calmodulin dependent protein kinase II alpha)
- HIPK4 (homeodomain interacting protein kinase 4)
- FBXL16 (F-box and leucine rich repeat protein 16)
- DIRAS2 (DIRAS family GTPase 2)
- RFPL1 (ret finger protein like 1)
- C1QL3 (complement C1q like 3)
- KCNJ4 (potassium inwardly rectifying channel subfamily J member 4)
- PTPN5 (protein tyrosine phosphatase non-receptor type 5)
- KIAA0513 (KIAA0513)
- STX1B (syntaxin 1B)
- PRKCG (protein kinase C gamma)
- NCDN (neurochondrin)
- NOS1AP (nitric oxide synthase 1 adaptor protein)
- RBFOX1 (RNA binding fox-1 homolog 1)
